# Transposition Of Great Vessels

Organism: Homo sapiens
Source: Harmonizome dataset DisGeNET Gene-Disease Associations
Set type: disease
Association: gene-disease associations curated from genetic association studies
Measurement: genetic association by data aggregation from genome-wide association and other genetic association studies

Genes (60):
APEX1 TGM2 COX8A DNMT3A COL11A2 DVL2 PDE5A CFC1 GJA8 INSIG1 ACVR2B NODAL CFC1B ERBB2 PHEX CERS1 CFAP53 GPC4 HIF1A GJA5 CHD7 TSC1 PITX2 BMP2 TGFB1
MED30 S100B MKKS PARP1 MED13L HSPG2 FOXH1 FKTN CDC73 S100A1 MED12 DNMT1 PKD1L1 GPC3 HOXA1 RAB23 MED13 HAP1 ZMPSTE24 NKX2-5 CGA BDNF DICER1 GDF1 PHGDH
NKX2-6 LMNA WT1 FANCB GATA6 MOCOS PIGL TBX1 ZIC3 GATA4

Link: https://www.disgenet.org/browser/0/1/0/C0040761
